Organism: Homo sapiens
Source: Rat Genome Database Pathway Ontology annotations
Evidence codes: EXP inferred from experiment

Genes annotated directly: EXP from SMPDB (34):
- AQP1 (aquaporin 1 (Colton blood group))
- AQP2 (aquaporin 2)
- AQP3 (aquaporin 3 (Gill blood group))
- ATP1A1 (ATPase Na+/K+ transporting subunit alpha 1)
- ATP1A2 (ATPase Na+/K+ transporting subunit alpha 2)
- ATP1A3 (ATPase Na+/K+ transporting subunit alpha 3)
- ATP1A4 (ATPase Na+/K+ transporting subunit alpha 4)
- ATP1B1 (ATPase Na+/K+ transporting subunit beta 1)
- ATP1B2 (ATPase Na+/K+ transporting subunit beta 2)
- ATP1B3 (ATPase Na+/K+ transporting subunit beta 3)
- ATP1B4 (ATPase Na+/K+ transporting family member beta 4)
- CLCNKA (chloride voltage-gated channel Ka)
- FXYD2 (FXYD domain containing ion transport regulator 2)
- NR3C2 (nuclear receptor subfamily 3 group C member 2)
- SCNN1A (sodium channel epithelial 1 subunit alpha)
- SCNN1B (sodium channel epithelial 1 subunit beta)
- SCNN1D (sodium channel epithelial 1 subunit delta)
- SCNN1G (sodium channel epithelial 1 subunit gamma)
- SLC12A1 (solute carrier family 12 member 1)
- SLC12A3 (solute carrier family 12 member 3)
- SLC12A6 (solute carrier family 12 member 6)
- SLC14A2 (solute carrier family 14 member 2)
- SLC1A1 (solute carrier family 1 member 1)
- SLC22A2 (solute carrier family 22 member 2)
- SLC22A6 (solute carrier family 22 member 6)
- SLC38A4 (solute carrier family 38 member 4)
- SLC3A1 (solute carrier family 3 member 1)
- SLC3A2 (solute carrier family 3 member 2)
- SLC6A20 (solute carrier family 6 member 20)
- SLC7A5 (solute carrier family 7 member 5)
- SLC7A6 (solute carrier family 7 member 6)
- SLC7A7 (solute carrier family 7 member 7)
- SLC7A8 (solute carrier family 7 member 8)
- SLC7A9 (solute carrier family 7 member 9)

Pathway: chlorothiazide pharmacodynamics pathway
The pathway of chlorothiazide-target interaction and of the biochemical or physiological responses to drug. The drug reduces sodium reabsorption in the distal convoluted tubule of kidney nephron. Genetic variations can cause differences in the response of the organism to the drug.
Identifier: PW:0002188
Parent terms: is a chlorothiazide drug pathway
